Gene list: Cleft palate
Species: Homo sapiens
Database: Enrichr library Jensen DISEASES
Set type: genes associated with a disease
Resource: http://diseases.jensenlab.org/

Genes (97):
ZNF431 MTHFD1 WNT5A TGFA WNT1 JAG2 NODAL DLX5 SHOX2 TBX1 MSX1 BMP4 H2AC18 DHCR7 ALX3 LOXL3 DLX2 TGFB3 TMEM54 FOXE1 BHMT2 WNT9B SOX9 COL11A2 GAD1
TFAP2A PAX7 CLPTM1 COL2A1 ADAMTS20 HOXA2 BPNT2 H2AC20 MAFB SUMO1 VWA7 TGFB2 PTER BHMT GRHL3 TCOF1 OFD1 NECTIN1 HMOX2 NANS NECTIN2 MEOX2 TGFBR1 GTF3C3 KLHL4
WNT3 FGF10 TBX10 NHLH1 ABCA4 TGFB1 DCP2 CFC1 VAX1 RARA EYA1 FGFR2 CRISPLD2 HIRA COL11A1 EPGN TBX22 MTHFR TP63 OSR2 H2BC21 PAX9 FGFR1 BARX1 MSX2
FGF8 PDGFC SLC26A2 SHH FOXC2 F13A1 BMP2 BCL10 PHF8 LHX8 ARHGAP29 MKX EFTUD2 SMCP IRF6 TGFBR2 GABRB3 MORN5 DLX6 SATB2 BCL3 MEIS2
